# STIL

Organism: Homo sapiens
Source: Enrichr library BioPlex 2017
Set type: proteins that physically interact with the named protein or belong to its complex
Resource: http://bioplex.hms.harvard.edu/

Genes (14):
AARSD1 BBS7 C6orf141 CCNJL CDC16 CRYL1 DCAF15 DEF8 DOCK5 INSYN2A IQCN LYPD4 SKP2 TKT
